DILAZEP
Homo sapiens, Probes & Drugs

Targets (30):
- ABCC4 (ATP binding cassette subfamily C member 4 (PEL blood group)): cellular pActivity 4.7
- CYP3A4 (cytochrome P450 family 3 subfamily A member 4): biochemical pActivity 5.05
- SCN2A (sodium voltage-gated channel alpha subunit 2): biochemical pActivity 6.22
- NFO: biochemical pActivity 5.25
- PMP22 (peripheral myelin protein 22): biochemical pActivity 4.07
- GHSR (growth hormone secretagogue receptor): biochemical pActivity 4.7
- SCN1A (sodium voltage-gated channel alpha subunit 1): biochemical pActivity 6.22
- CYP2C9 (cytochrome P450 family 2 subfamily C member 9): biochemical pActivity 4.95
- SLC6A3 (solute carrier family 6 member 3): biochemical pActivity 4.82
- THPO (thrombopoietin): biochemical pActivity 5.0
- HIF1A (hypoxia inducible factor 1 subunit alpha): biochemical pActivity 5.4
- SLC6A4 (solute carrier family 6 member 4): biochemical pActivity 5.22
- SMN1 (survival of motor neuron 1, telomeric): biochemical pActivity 5.0
- SCN3A (sodium voltage-gated channel alpha subunit 3): biochemical pActivity 6.22
- KCNH2 (potassium voltage-gated channel subfamily H member 2): biochemical pActivity 6.15
- SLC29A1 (solute carrier family 29 member 1 (Augustine blood group)): inhibitor; biochemical pActivity 8.0; cellular pActivity 8.88
- HTR2B (5-hydroxytryptamine receptor 2B): cellular pActivity 4.83
- LMNA (lamin A/C): biochemical pActivity 7.25
- KMT2A (lysine methyltransferase 2A): biochemical pActivity 4.95
- CYP2C19 (cytochrome P450 family 2 subfamily C member 19): biochemical pActivity 4.95
- CHRM3 (cholinergic receptor muscarinic 3): biochemical pActivity 5.11
- MTOR (mechanistic target of rapamycin kinase): cellular pActivity 4.61
- TSHR (thyroid stimulating hormone receptor): biochemical pActivity 5.1
- SLC29A2 (solute carrier family 29 member 2): cellular pActivity 5.06
- HTR2A (5-hydroxytryptamine receptor 2A): biochemical pActivity 5.01
- MAPK1 (mitogen-activated protein kinase 1): biochemical pActivity 4.65
- HRH3 (histamine receptor H3): biochemical pActivity 5.42
- MEN1 (menin 1): biochemical pActivity 4.95
- GMNN (geminin DNA replication inhibitor): biochemical pActivity 4.7
- CHRM1 (cholinergic receptor muscarinic 1): biochemical pActivity 5.92
